# gga-miR-6665-5p

Organism: Gallus gallus
Source: miRDB v6.0
Method: targets predicted by MirTarget, scored from 50 to 100; a score above 80 is most likely real

Predicted targets, score 80 to 90 (52):
POMGNT1, FLRT3, PAXBP1, FNBP1L, SNX1, PRL, STIL, ABTB1, P2RX7, PRKAG3, CEP128, POFUT2, GPR12, NBN, CRKL, LRBA, TRIM67, GCG, LMO2, FHL5, PHAF1, TM4SF4, PDPR, CINP, INPP4A,
HECW2, VEZF1, MAP3K15, TSPAN14, NDP, NPTN, ALKBH2, MFAP5, BPTF, CCNYL1, PARN, SRGAP2, PCSK5, CREB1, RAVER2, C1QTNF6, INIP, PABIR2, ZCCHC24, MAEA, PRKCB, CDCA9, ARHGAP1, LOC416622, LIN7C,
RTN4RL1, SLC13A2

Predicted targets, score 90 to 100 (24):
ACAA1, AGPAT3, ANXA8L1, ARHGEF6, CADPS2, CLEC3A, CLUL1, FADS2, FOXI3, GNA13, GPD1L, GUCY1A2, KCTD4, MTDH, OCM3, PHKB, PROM1, SFSWAP, SV2C, TCF12, TMED2, UBR3, WASL, XKR6

Transcript models since retired from RefSeq, score 80 or more (36):
XM_004937339 XM_015299839 XM_004938488 XM_015292825 XM_015289373 XM_004938101 XM_015277773 XM_015281573 XM_015286755 XM_004938480 XM_015277659 XM_015283863 XM_416756 XM_015277658 XM_004941591 XM_015287240 XM_015293332 XM_015279441 XM_015289372 XM_015288992 XM_015282763 XM_015289489 XM_015279446 XM_015286169 XM_015278767
XM_015277780 XM_015285750 XM_004937931 XM_004938482 XM_004938489 XM_015288991 XM_015277657 XM_015278653 XM_015284946 XM_015278826 XM_015287238
